microRNA set: Non-hodgkin lymphoma somatic
Species: Mus musculus
Database: miEAA, MNDR precursor

microRNAs (6):
- mmu-mir-19b-1
- mmu-mir-17
- mmu-mir-155
- mmu-mir-363
- mmu-mir-106a
- mmu-mir-203
